positive regulation of t-helper 1 type immune response
Homo sapiens, Harmonizome dataset GO Biological Process Annotations

Any process that activates or increases the frequency, rate, or extent of a T-helper 1 type immune response. (Gene Ontology, GO_0002827)

Link: http://amigo.geneontology.org/amigo/term/GO:0002827
Set type: biological process
Association: gene-biological process associations from curated gene annotations
Measurement: association by literature curation

Genes (14):
IL27RA, RIPK2, IL12RB1, HLX, IL23A, SLC11A1, IL12B, CCR2, CCL19, NLRP10, XCL1, SOCS5, IL23R, CD80
